Organism: Homo sapiens
Source: ENCORI (starBase), predicted sites supported by Argonaute CLIP-seq

Targets (2773):
AADAT AAGAB AARS1 AASDHPPT ABCB1 ABCB6 ABCB8 ABCC5 ABCD4 ABCF2 ABHD12 ABHD2 ABI2 ABI3BP ABL2 AC000093.1 AC007192.1 AC010422.3 AC010422.8 AC011511.4 AC012184.2 AC018809.3 AC022384.1 AC046185.1 AC055839.2
AC068946.2 AC073508.2 AC091167.2 AC093884.1 AC104452.1 AC108488.2 AC114490.1 AC124312.1 AC244197.3 ACAD9 ACADVL ACBD3 ACD ACER3 ACOX1 ACP2 ACSL1 ACSL4 ACSS2 ACTG1 ACTR2 ACTR3B ACVR1 ACVR2A ACVR2B
ADAM10 ADAM22 ADAMTS19 ADAMTS5 ADAMTS9 ADAP1 ADAR ADARB1 ADARB2 ADAT2 ADD1 ADGRE5 ADGRL1 ADISSP ADNP ADNP2 ADRB2 ADSS2 AEBP2 AF241726.1 AFAP1 AFF4 AFG3L2 AFP AGAP3
AGFG1 AGFG2 AGO1 AGO2 AGO3 AGO4 AGPAT5 AGRN AGT AHCY AHNAK2 AICDA AIMP2 AIP AIRIM AJUBA AK3 AK4 AKAP1 AKAP10 AKAP11 AKAP12 AKAP13 AKIRIN2 AKT2
AKT3 AL031708.1 AL049629.2 AL049844.1 AL121758.1 AL136295.4 AL139300.1 AL355315.1 AL358472.7 AL365205.1 AL391628.1 AL713999.1 ALB ALDH1A2 ALDH1A3 ALDH3B1 ALDOC ALG11 ALG3 AMER1 AMIGO1 AMMECR1 AMMECR1L AMOT AMOTL1
AMOTL2 AMT ANAPC13 ANKFY1 ANKIB1 ANKRD11 ANKRD12 ANKRD13A ANKRD13B ANKRD13D ANKRD17 ANKRD39 ANKRD46 ANKRD50 ANKRD52 ANLN ANP32E ANXA11 AP000295.1 AP000944.5 AP001931.2 AP1B1 AP1S2 AP1S3 AP2A1
AP2B1 AP2M1 AP3B1 AP3M1 APBB1 APC API5 APLN APLP2 APMAP APOBEC3C APOD APP APPL1 ARAF ARCN1 AREL1 ARF3 ARF6 ARFGAP1 ARFGAP2 ARFGEF1 ARFGEF2 ARFRP1 ARHGAP12
ARHGAP17 ARHGAP18 ARHGAP26 ARHGAP32 ARHGAP35 ARHGAP5 ARHGDIA ARHGEF12 ARHGEF7 ARHGEF9 ARID4A ARIH1 ARIH2 ARL1 ARL10 ARL2 ARL4C ARL8A ARMC1 ARMC8 ARMCX2 ARNT ARPC5L ARPP19 ARRDC4
ASAP1 ASB1 ASB13 ASF1B ASH1L ASNSD1 ASPH ASPRV1 ASXL1 ATE1 ATF6 ATF7 ATF7IP ATG12 ATG13 ATG14 ATG2A ATG4B ATG9A ATIC ATL2 ATOSA ATP11A ATP13A2 ATP13A3
ATP1B1 ATP1B2 ATP1B3 ATP2A2 ATP2B4 ATP5F1C ATP5F1E ATP5MC3 ATP6V0B ATP6V0E1 ATP6V0E2 ATP6V1B2 ATP6V1C1 ATP6V1D ATP6V1H ATP7B ATP8A1 ATPAF1 ATRNL1 ATXN1L ATXN2 ATXN7 ATXN7L3 AUH AURKA
AVL9 AXIN2 B3GALT6 B3GAT3 B3GNT2 B4GALT1 BACE1 BACE2 BACH1 BACH2 BAHD1 BAK1 BAZ1B BAZ2A BCAM BCAP31 BCAS1 BCAT2 BCCIP BCL11A BCL2 BCL2L11 BCL2L13 BCL2L2 BCL2L2-PABPN1
BCL7A BCL9L BDKRB2 BDNF BET1L BHLHE40 BICD1 BICRA BIRC5 BLCAP BLMH BLOC1S5-TXNDC5 BLOC1S6 BLZF1 BNIP3 BOLA3 BRAF BRD1 BRD4 BRD8 BRF2 BRI3 BRPF3 BRSK2 BRWD1
BSCL2 BSDC1 BSG BTBD1 BTBD7 BTG2 BTLA BTN3A1 BTN3A2 BTN3A3 BTRC BUB3 BZW1 C11orf24 C11orf68 C12orf57 C12orf76 C15orf40 C19orf12 C1orf21 C1orf226 C1QB C1QTNF5 C2CD5 C2orf42
C2orf68 C5orf24 C6orf120 C6orf62 C8orf33 CA12 CA2 CA8 CAAP1 CAB39 CACNA2D1 CACUL1 CALB2 CALCOCO2 CALM1 CALU CAMK2G CAMKK2 CAMKV CAMSAP1 CAMSAP3 CANT1 CAPRIN1 CAPZA2 CARD10
CARD19 CARM1 CARNMT1 CASK CASP2 CASP3 CAV1 CAVIN2 CBFA2T3 CBFB CBL CBX1 CBX2 CBX4 CBX5 CBX6 CC2D1B CCAR1 CCDC127 CCDC28A CCDC47 CCDC50 CCDC59 CCDC6 CCDC71L
CCDC85C CCDC88C CCNB1 CCND1 CCND2 CCND3 CCNE1 CCNF CCNJ CCNQ CCNT1 CCNT2 CCNYL1 CCT3 CD151 CD164 CD274 CD276 CD2AP CD37 CD47 CD48 CD59 CD80 CD99L2
CDADC1 CDC14A CDC14B CDC23 CDC25A CDC25B CDC27 CDC37L1 CDC42BPB CDC42EP1 CDC42EP2 CDC42EP3 CDC42SE2 CDCA4 CDCA5 CDH1 CDIN1 CDK12 CDK16 CDK17 CDK2 CDK4 CDK5R1 CDK5RAP3 CDK6
CDK8 CDKN1A CDKN1C CDKN2A CDKN2B CDS2 CDT1 CDV3 CEBPZOS CELF1 CELSR2 CEMIP CEMIP2 CENPK CENPM CENPT CEP170B CEP20 CEP55 CERK CERS1 CFAP45 CFL1 CFLAR CGGBP1
CGN CHAC1 CHD1 CHD2 CHD6 CHD7 CHEK1 CHIC1 CHML CHMP3 CHMP4B CHMP7 CHORDC1 CHP1 CHPT1 CHRNE CHST14 CHST3 CHUK CIAPIN1 CIBAR1 CIC CIP2A CISD2 CITED2
CITED4 CIZ1 CKAP5 CKB CLASP1 CLCN3 CLCN5 CLCN7 CLDN12 CLDN5 CLIP1 CLIP4 CLOCK CLPTM1L CLSTN1 CLTC CLU CLUH CMTM4 CNN2 CNN3 CNNM2 CNNM3 CNOT2 CNOT6
CNOT6L CNTN2 CNTNAP1 COBLL1 COG1 COG3 COL12A1 COL4A5 COL5A1 COL5A2 COL5A3 COL6A1 COL6A3 COL8A1 COP1 COPS2 COPS4 COPS7A COPS7B COPZ1 COQ8A CORO1C CORO2B COTL1 COX10
COX15 CPD CPEB2 CPEB3 CPNE1 CPNE3 CPSF6 CPSF7 CRACR2B CRAMP1 CREB5 CREBRF CRELD1 CRIM1 CRIP2 CRKL CRYBG1 CSDE1 CSNK1A1 CSNK1G2 CSNK1G3 CSNK2A1 CSTPP1 CTC1 CTDSP1
CTDSP2 CTDSPL CTDSPL2 CTNNA1 CTNNBIP1 CTNND1 CTSA CTSB CTSD CTSF CTTNBP2 CUL2 CUL4A CX3CL1 CYB561 CYB561A3 CYB561D1 CYB5R5 CYBC1 CYBRD1 CYFIP1 CYP1B1 CYP26B1 CYP27C1 CYP2S1
CYREN CYRIA CYSTM1 DAAM2 DAB2IP DAG1 DAGLA DAP DAPK1 DAZAP2 DBNDD2 DCAF5 DCAF7 DCAF8 DCAKD DCBLD2 DCP1A DCP2 DCTN1 DCTN2 DCTN3 DCTN4 DCTN5 DCUN1D4 DDHD2
DDX11 DDX18 DDX19A DDX3X DDX49 DDX52 DDX54 DEDD DEF8 DENND1A DENND5A DENND6A DENR DEPDC1B DEPTOR DESI1 DGCR2 DGKD DGLUCY DHDDS DHTKD1 DHX30 DHX33 DHX37 DHX8
DIAPH1 DICER1 DIDO1 DIP2B DKK1 DLG1 DLG3 DLG4 DLG5 DLL1 DMTF1 DNAJA1 DNAJB11 DNAJB12 DNAJB14 DNAJB4 DNAJB6 DNAJB9 DNAJC10 DNAJC24 DNAJC5 DNAJC6 DNAJC8 DNAJC9 DNASE1L1
DNM1L DOCK5 DOLPP1 DPAGT1 DPP8 DPY19L4 DPYSL2 DPYSL3 DRAM1 DSC3 DSEL DSG2 DTX3L DUS1L DUS4L-BCAP29 DUSP1 DUSP14 DUSP22 DUSP3 DUSP5 DUSP7 DVL1 DVL2 DVL3 DYNC1I1
DYNC1LI2 DYNLL2 DYNLT3 DYRK1B DYRK2 DZIP1 E2F3 E2F7 ECHDC1 ECHS1 EDA EDA2R EDC3 EDEM1 EDEM3 EDIL3 EDN1 EEIG1 EFCAB14 EFNA4 EFNB1 EFNB2 EGFR EGLN2 EHD2
EI24 EIF1AX EIF2AK1 EIF2B1 EIF2S3B EIF3A EIF4B EIF4G2 EIF4G3 EIF4H EIF5 ELF4 ELK4 ELL2 ELMO2 ELMOD1 ELOA ELP6 EMC4 EML4 EMP1 EMP2 EN2 ENAH ENC1
ENDOD1 ENG ENPP2 ENPP4 ENSA ENTPD1 ENTPD6 ENTPD7 ENTR1 ENTREP3 EPAS1 EPB41L1 EPB41L4B EPB41L5 EPDR1 EPHA2 EPHA3 EPHA7 EPM2AIP1 ERAP1 ERG28 ERGIC1 ERLIN1 ERMP1 ESPL1
ESRP1 ESRP2 ESRRA ETF1 ETNK1 ETV1 ETV3 ETV5 EVI5 EXOC2 EXOSC6 EXOSC9 EXT2 EXTL3 EZH1 EZR FADD FAF2 FAM107A FAM110C FAM114A1 FAM168B FAM171A1 FAM219A FAM234A
FAM43A FAM81A FAM89A FAM91A1 FANCD2 FARSA FASN FAT4 FBLN1 FBXL20 FBXO10 FBXO21 FBXO3 FBXW11 FBXW7 FCF1 FDFT1 FECH FEM1C FERMT1 FERMT2 FEZF1 FGF2 FGF5 FGFR1
FGFR3 FGFR4 FGFRL1 FHIP2A FHL2 FHL3 FIGNL2 FKBP10 FKBP1A FKBP5 FKBP9 FKTN FLCN FLNA FLOT2 FLYWCH1 FMC1 FMNL3 FN3KRP FNBP1 FNBP1L FNDC3A FNDC3B FNIP1 FNTA
FOSL2 FOXC1 FOXD2 FOXG1 FOXJ3 FOXK1 FOXN3 FOXO1 FOXO3 FOXP1 FRK FRMD6 FRS2 FRY FRYL FSCN1 FSD1 FUBP1 FURIN FUZ FXR2 FYCO1 FZD4 FZD5 FZD6
G3BP1 G3BP2 G6PD GAA GABARAPL1 GABPA GABRA4 GALC GALNT1 GALNT10 GALNT2 GALNT7 GAN GANAB GAREM1 GATA2 GATAD2A GATAD2B GATC GCC1 GCC2 GDAP2 GDF1 GDI1 GDI2
GET4 GFAP GFOD1 GGA3 GID8 GIGYF1 GIMAP1-GIMAP5 GIMAP5 GINS3 GINS4 GIT1 GLIPR1 GLIS3 GLOD4 GLS GLT1D1 GLUD1 GMPR2 GNA12 GNAI3 GNB1 GNG12 GNL3L GNPDA1 GNPNAT1
GNS GOLGA1 GOLGA3 GOLGA4 GOLGA7 GOLGA8B GOLT1B GOPC GORASP1 GORASP2 GOSR1 GOSR2 GOT2 GPAM GPAT4 GPATCH8 GPCPD1 GPR107 GPR157 GPR158 GPR180 GPR27 GPR63 GPRC5A GPRIN3
GPS1 GPX1 GRAMD2A GRAMD2B GRAMD4 GRB10 GRB2 GRIA3 GRIN1 GRIN2A GRK2 GRK3 GRK6 GRSF1 GSE1 GSK3B GSTCD GTF3C5 GTPBP1 GTPBP10 GUF1 GYG1 H2AZ2 H2BC5 HACD2
HACD3 HADH HAPSTR1 HAS2 HAUS7 HBP1 HCFC1 HDAC10 HDAC5 HDGF HDGFL3 HEATR1 HECA HECTD4 HELLS HELZ HELZ2 HERC2 HGH1 HGSNAT HIC1 HIC2 HID1 HIF1AN HIGD1A
HIP1 HIPK2 HIRA HK2 HLCS HLF HMBOX1 HMBS HMCES HMGA1 HMGA2 HMGB3 HMGCS2 HNF4A HNRNPA2B1 HNRNPAB HNRNPD HNRNPDL HNRNPH3 HNRNPL HNRNPR HNRNPUL2-BSCL2 HOXA10 HOXA3 HOXB7
HOXC8 HOXD13 HPRT1 HRK HS3ST3B1 HSD17B12 HSDL1 HSPA4L HSPA8 HSPB1 HSPE1 HSPG2 HTATIP2 HTT HUWE1 HYOU1 IARS1 ICAM1 ICE1 ICMT IDH1 IDH3B IDS IER2 IFFO1
IFIH1 IFNAR1 IFNAR2 IFNLR1 IFRD2 IFT122 IFT46 IGF1R IGF2R IGFBP3 IGFBP5 IGHMBP2 IGSF3 IHH IKBKB IKZF2 IL10RB IL17RD IL18BP IL1R1 IL1RAP IL2RB IL6R ILF3 ILRUN
IMPDH1 INCENP ING1 ING5 INO80 INO80B-WBP1 INO80D INPPL1 INSIG1 INSR INTS14 INTS2 INTS4 INTS5 IP6K1 IP6K2 IPO4 IPO7 IPO8 IPO9 IPPK IQGAP1 IQSEC1 IRAK1BP1 IRF1
IRF2 IRF2BP1 IRF2BP2 IRF2BPL IRF4 IRS1 IRS2 IRS4 IRX3 ISLR ISOC1 ITGA2 ITGA5 ITGA6 ITGA7 ITM2C ITPR1 ITPRIP ITPRIPL2 ITSN2 IVNS1ABP JADE1 JADE2 JAK1 JAKMIP2
JAM3 JARID2 JCAD JDP2 JOSD1 JPH1 JPT2 JUP KAT6A KAT7 KATNAL1 KATNB1 KATNBL1 KAZN KBTBD2 KBTBD6 KCNB1 KCNC4 KCNG3 KCNJ11 KCNJ2 KCNK1 KCNK5 KCNMB4 KCNN4
KCNT2 KCNV1 KCTD12 KCTD15 KCTD8 KDELR2 KDM7A KDR KDSR KHNYN KIAA0232 KIAA0319L KIAA0930 KIF18B KIF1A KIF1B KIF1C KIF21A KIF23 KIF3B KIF5A KIF5B KIF5C KIRREL1 KLC1
KLC2 KLF11 KLF4 KLHDC10 KLHDC3 KLHL15 KLRG1 KMT2A KMT2B KMT2C KMT2D KMT5A KPNA1 KPNA4 KPNA6 KPNB1 KRAS KREMEN1 KRI1 KRTAP20-2 KRTCAP2 KXD1 LAMC1 LAMP1 LAMP2
LAMP3 LAMTOR3 LAMTOR4 LANCL1 LAPTM4A LARGE2 LARP1 LARP1B LARP4B LATS1 LATS2 LBR LCOR LDB1 LDLRAP1 LDOC1 LETMD1 LIMD1 LIN28B LIN7C LINGO1 LITAF LMAN2L LMBR1 LMBR1L
LMNA LMNB2 LMOD1 LMTK2 LNX1 LONRF1 LPIN2 LRATD2 LRCH2 LRCH4 LRIF1 LRIG1 LRIG2 LRP1 LRP6 LRPPRC LRRC14 LRRC32 LRRC47 LRRC57 LRRC59 LRRC61 LRRC8D LRRFIP2 LRRTM2
LRSAM1 LSM11 LSM12 LSM14B LSM4 LSM7 LSP1 LTBP3 LUZP1 LY6E LYPD3 LYPLA2 LYSMD2 M6PR MACF1 MAD2L2 MADD MAEA MAF1 MAFG MAFK MAK16 MAML1 MAMSTR MAN2A2
MAN2B1 MANBAL MAP1A MAP2K1 MAP2K3 MAP3K2 MAP3K20 MAP3K21 MAP3K3 MAP3K4 MAP3K7 MAP3K9 MAP4 MAP7 MAPK1 MAPK10 MAPK3 MAPK8 MAPK9 MAPKAPK3 MAPRE1 MARCHF3 MATCAP2 MBD3 MBD6
MBNL1 MBNL2 MBNL3 MBOAT1 MBTD1 MCCC2 MCFD2 MCM4 MCM5 MCM7 MCRIP1 MCU MECP2 MED1 MED11 MED13 MED20 MED22 MED26 MEF2D MEGF8 METTL9 MEX3C MFHAS1 MFN2
MFRP MFSD12 MGAT4A MGAT4B MGME1 MGRN1 MIA-RAB4B MIB1 MICU1 MIDEAS MIEF1 MIEF2 MIGA1 MINDY2 MINK1 MIOS MIS18BP1 MKLN1 MKNK1 MKNK2 MKX MLEC MLLT1 MLLT6 MLX
MLXIP MME MMP14 MMP16 MMP2 MMP3 MMS19 MN1 MNT MOAP1 MOB3A MOB3B MOB4 MON2 MORF4L1 MPC1 MPDU1 MPHOSPH9 MPP2 MPP7 MPZL1 MPZL3 MRI1 MRPL19 MRPL35
MRPL37 MRPL48 MRPL51 MRPS16 MRPS2 MRPS34 MRTFB MS4A1 MT1E MT2A MTARC1 MTCL2 MTF1 MTFR1L MTHFR MTMR12 MTMR4 MTMR9 MTPN MTR MTUS2 MTX3 MUL1 MXD3 MXD4
MXI1 MXRA7 MYADM MYB MYBL1 MYBL2 MYCBP2 MYCN MYH9 MYL6 MYO10 MYO1C MYO1D MYO1G MYO5A MYO5B MYOF MZB1 N4BP1 NAA15 NAA20 NAA25 NAA30 NAA40 NAA60
NAB2 NACC1 NADK NAE1 NAGA NAGLU NANOS1 NAP1L4 NAPA NARF NAT10 NAV1 NAV2 NBR1 NCALD NCAM1 NCAPD2 NCBP2AS2 NCK1 NCKIPSD NCOA4 NCOR2 NCS1 NCSTN NDEL1
NDUFAF8 NDUFS7 NEBL NECAP1 NECAP2 NECTIN1 NECTIN2 NEDD9 NEFL NEK6 NEMP1 NEO1 NEURL1B NEXMIF NF1 NF2 NFAT5 NFATC3 NFIA NFIB NFIC NFKB1 NFS1 NFYC NGRN
NHERF2 NHLRC2 NHLRC3 NHSL3 NIBAN2 NICN1 NIN NISCH NKX3-1 NLGN2 NLGN3 NLRX1 NMD3 NME4 NME6 NMI NMNAT2 NMT1 NOB1 NOC3L NOL4L NOL6 NOP9 NOTCH2 NPAS2
NPC1 NPEPPS NPHP3 NPLOC4 NPR3 NPRL3 NPTN NPTX1 NR2C2 NR4A1 NR4A2 NRBP1 NREP NRIP1 NRN1 NRP2 NSD1 NSD2 NSMCE3 NSMF NT5DC3 NTN1 NUAK1 NUAK2 NUCKS1
NUDCD2 NUDT8 NUFIP2 NUMA1 NUMB NUP188 NUP210 NUP50 NUP98 NUTF2 NXPH1 OAS2 OAS3 OCRL OGFR OGT OMG ONECUT2 OPA1 ORC5 ORMDL3 OS9 OSBPL3 OSTM1 OTUB1
OTUD4 OTUD7B OTX1 OXA1L OXSM P3H2 P4HTM PABIR2 PABPN1 PAFAH1B1 PAFAH1B2 PAFAH2 PAG1 PAGR1 PAICS PAK2 PALD1 PALLD PALM2AKAP2 PANK1 PANK2 PANX1 PANX2 PAPPA PAQR3
PAQR9 PATL1 PAWR PAXIP1 PCBD2 PCDH1 PCDH9 PCDHA1 PCDHA10 PCDHA11 PCDHA12 PCDHA13 PCDHA2 PCDHA3 PCDHA4 PCDHA5 PCDHA6 PCDHA7 PCDHA8 PCDHA9 PCDHAC1 PCDHAC2 PCGF5 PCLAF PCMT1
PCMTD2 PCNX3 PCSK5 PCSK6 PCYT1A PDCD11 PDCD4 PDCL PDE3B PDE4A PDE4B PDE4D PDGFA PDIA6 PDIK1L PDK4 PDLIM1 PDLIM5 PDP1 PDPK1 PDPN PDPR PDRG1 PDS5A PDS5B
PDXK PDZD8 PEA15 PEAK1 PEBP1 PEDS1 PEDS1-UBE2V1 PEG10 PER1 PER2 PERP PEX12 PEX13 PEX19 PEX26 PFAS PFKFB4 PFKM PFN1 PGAM5 PGAP3 PGAP6 PGP PGRMC2 PGS1
PHACTR2 PHACTR4 PHB1 PHC3 PHF19 PHF20 PHF3 PHF5A PHGDH PHIP PHKA1 PHLDA3 PHLPP1 PHLPP2 PHTF2 PHYHIP PHYHIPL PI4K2A PI4K2B PI4KB PIEZO1 PIGB PIGC PIK3C2B PIK3R1
PIK3R2 PIK3R3 PIKFYVE PIM1 PIM3 PIP4K2C PIP4P1 PIP5K1A PISD PITPNA PKD1 PKDCC PLA2G15 PLAG1 PLAGL2 PLBD2 PLEK2 PLEKHA1 PLEKHA5 PLEKHA7 PLEKHB2 PLEKHF2 PLEKHG4 PLEKHO2 PLP1
PLPBP PLPP1 PLPP3 PLPP6 PLPPR2 PLRG1 PLS3 PLSCR3 PLSCR4 PLXNA1 PLXNA2 PLXND1 PMEPA1 PMPCB PNISR PNN PNPLA6 PNPLA7 PNPO PODXL POF1B POFUT1 POGK POLD3 POLDIP2
POLDIP3 POLE3 POLQ POLR1A POLR2D POLR3D POLR3F POLR3H POM121 POM121C POU2F1 POU3F2 PPARA PPFIBP1 PPIF PPIG PPIH PPIL1 PPIL2 PPIL4 PPIP5K2 PPM1A PPM1D PPM1E PPM1F
PPM1H PPME1 PPP1CA PPP1CB PPP1CC PPP1R12C PPP1R16B PPP1R3D PPP1R8 PPP1R9B PPP2CA PPP2R1A PPP2R1B PPP2R2D PPP2R5A PPP2R5C PPP3CA PPP3CB PPP3R1 PPP4R1 PPP4R3B PPP5C PPP6C PPP6R2 PPP6R3
PPT1 PRDM4 PRELID3B PREX1 PRKAA1 PRKAB2 PRKACA PRKACB PRKAR1A PRKAR2A PRKCD PRKCE PRKCI PRKD3 PRKDC PRKG1 PRLR PRMT2IP PROM2 PROX1 PRP4K PRPF38B PRPF40A PRPS2 PRR13
PRR14L PRRC2C PRRG1 PRSS22 PRSS23 PRTG PSAT1 PSKH1 PSMB5 PSMD2 PSMD3 PSMD4 PSMD7 PSME3 PSME3IP1 PSMF1 PTAR1 PTBP2 PTCD3 PTCH1 PTEN PTGFRN PTGR3 PTK2B PTMS
PTPN1 PTPN3 PTPN4 PTPRD PTPRN PURA PURB PWWP2B PXDC1 PXDN PXDNL PYGB PYM1 QKI QPRT QSOX2 R3HDM4 RAB10 RAB11A RAB11FIP1 RAB11FIP2 RAB11FIP5 RAB1B RAB22A RAB23
RAB35 RAB3GAP1 RAB40B RAB4A RAB4B RAB4B-EGLN2 RAB6A RAB6B RAB8A RABGAP1 RAC2 RACGAP1 RAD21 RAD23B RAD9A RAF1 RAI14 RAMAC RAN RANBP10 RAP2C RAPGEF1 RAPGEF2 RAPGEF5 RAPGEFL1
RAPH1 RARB RARG RARS1 RASAL2 RASD2 RASGEF1B RASGRF1 RASSF5 RASSF8 RAVER1 RBAK RBBP6 RBM12 RBM14-RBM4 RBM20 RBM24 RBM26 RBM33 RBM4 RBM7 RBPJ RBSN RCAN1 RCBTB1
RCC2 RCCD1 RCE1 RCOR1 RDH10 RDH11 RECK REEP1 REEP3 REEP4 RELN RELT REST RET RETREG2 REV3L REXO1 RFC5 RFK RFWD3 RFX1 RGMA RGMB RGS3 RGS4
RGS5 RHBDD2 RHOBTB2 RHOG RHOT2 RHPN1 RHPN2 RIC1 RIC8A RIF1 RIMKLB RIMOC1 RIMS3 RITA1 RMI2 RNASEH1 RNF10 RNF111 RNF114 RNF122 RNF125 RNF13 RNF138 RNF144A RNF144B
RNF152 RNF166 RNF19A RNF213 RNF216 RNF217 RNF24 RNF38 RNF40 RNF41 RNF43 RNF44 RNF7 RNF8 RNFT2 RNGTT RNMT RNPS1 ROCK2 RORA RPA1 RPL13 RPL14 RPL28 RPLP0
RPP25 RPRD1B RPRD2 RPS24 RPS6KA3 RPS6KB1 RPS6KC1 RPTOR RRAGA RRAGC RRAGD RREB1 RRP1B RSBN1 RSF1 RSL1D1 RTCB RTL10 RTL6 RTL8A RTL8B RTL8C RTN3 RTN4RL2 RTTN
RUNX1 RUNX1T1 RUNX3 RUSF1 S1PR3 SACM1L SACS SAFB SALL1 SAMD10 SAMD4A SAMD9 SAPCD2 SAR1A SATB2 SAV1 SBDS SBK1 SBNO1 SCAF1 SCAF8 SCAMP1 SCAMP3 SCAMP4 SCAMP5
SCAP SCARB1 SCD SCN1A SCN2A SCOC SDC2 SDCBP SDF2 SEC14L1 SEC22C SEC24B SEC61A1 SECISBP2L SEH1L SEL1L SELENOI SELENON SELENOS SEMA3A SEMA4B SEMA6A SEMA6D SEMA7A SENP5
SEPTIN11 SEPTIN2 SEPTIN3 SEPTIN5 SEPTIN6 SEPTIN8 SEPTIN9 SERBP1 SERF2 SERPINH1 SERTAD2 SERTAD4 SESN1 SESN2 SESN3 SETD1B SETD3 SETD5 SF1 SF3A3 SFN SFXN5 SGCA SGK1 SGMS2
SGO1 SH2D3C SH3BGRL2 SH3BP4 SH3BP5L SH3GL1 SH3GL2 SH3PXD2B SHC3 SHCBP1 SHISA5 SHOC2 SHPRH SHROOM3 SIAH1 SIDT1 SIGMAR1 SIK1 SIK2 SIMC1 SIN3A SIN3B SINHCAF SIPA1L2 SIPA1L3
SIRAL2 SIRT7 SIX4 SIX5 SKI SKIC8 SLAIN2 SLC11A2 SLC12A2 SLC12A6 SLC15A4 SLC16A13 SLC1A2 SLC1A4 SLC1A5 SLC20A2 SLC22A17 SLC23A2 SLC25A10 SLC25A11 SLC25A22 SLC25A29 SLC25A36 SLC25A37 SLC25A38
SLC25A39 SLC26A2 SLC27A1 SLC27A4 SLC29A2 SLC2A3 SLC2A6 SLC2A8 SLC30A1 SLC30A10 SLC30A4 SLC30A7 SLC35A4 SLC35B2 SLC35D1 SLC35D4 SLC35F2 SLC35F6 SLC35G1 SLC35H1 SLC36A1 SLC38A1 SLC38A4 SLC38A9 SLC39A1
SLC39A10 SLC39A9 SLC41A3 SLC44A1 SLC45A3 SLC46A1 SLC4A7 SLC52A2 SLC5A3 SLC66A1 SLC68A1 SLC71A2 SLC7A1 SLC7A2 SLC7A5 SLC7A6 SLC9A1 SLC9A6 SLC9A8 SLF2 SLIT2 SLITRK5 SLK SMAD2 SMAD3
SMAD4 SMAD5 SMAD7 SMARCD2 SMARCE1 SMC2 SMC5 SMCHD1 SMG5 SMIM13 SMIM15 SMPD1 SMS SMURF1 SMYD4 SMYD5 SNAP23 SNAPC3 SNCG SNIP1 SNRK SNRPA1 SNRPC SNRPN SNTA1
SNTB2 SNU13 SNURF SNW1 SNX1 SNX11 SNX12 SNX16 SNX17 SNX18 SNX19 SNX3 SNX30 SNX8 SOBP SOCS3 SOCS4 SOCS6 SOCS7 SON SORBS2 SORBS3 SORT1 SOS1 SOS2
SOWAHC SOX12 SOX6 SPA17 SPAG9 SPATS2 SPCS3 SPDL1 SPECC1L SPEN SPG21 SPIN1 SPON2 SPOP SPR SPRED1 SPRTN SPRY2 SPRY4 SPRYD3 SPTAN1 SPTBN1 SPTBN2 SPTLC1 SPTSSA
SPTY2D1 SQSTM1 SREK1 SRGAP1 SRM SRP72 SRPK1 SRPRA SRPRB SRPX SRRM2 SRSF1 SRSF10 SRSF11 SRSF2 SRXN1 SSH2 SSR1 SSRP1 SSU72 ST13 ST3GAL1 ST3GAL2 ST3GAL5 ST3GAL6
ST6GAL1 STAG1 STARD10 STARD13 STARD7 STAT6 STC1 STIM1 STK24 STK33 STK35 STK38 STK4 STK40 STMN2 STRADA STRIP1 STRN STX16 STX17 STX1A STX3 STX6 STXBP1 STXBP3
STYX SUCLG1 SUCO SUDS3 SUFU SUGP2 SUGT1 SULF1 SUMF2 SUMO3 SUN1 SUN2 SUPT16H SURF4 SUSD6 SUV39H1 SUZ12 SV2A SVEP1 SVIP SYDE1 SYNJ1 SYNRG SYPL1 SYS1
SYS1-DBNDD2 SYT14 SZRD1 SZT2 TAB2 TAB3 TACC1 TACO1 TADA2A TADA2B TAF13 TAF7 TAFA5 TAGLN2 TAGLN3 TAOK1 TAOK2 TARBP2 TATDN2 TBC1D12 TBC1D13 TBC1D14 TBC1D16 TBC1D20 TBC1D22A
TBC1D24 TBC1D2B TBC1D5 TBC1D9 TBC1D9B TBCEL TBCK TBKBP1 TBL1X TBL1XR1 TBP TBPL1 TBX2 TBX3 TCAIM TCEA3 TCF3 TCF4 TCP1 TCTN3 TDG TEAD1 TECPR2 TENT4B TENT5A
TFAM TFAP2A TFAP2C TFAP4 TFRC TGFBR2 TGFBR3 TGIF2 TGOLN2 THAP6 THEMIS2 THOC2 THRA THRB THUMPD1 THY1 TICRR TIGAR TIGD5 TIMCC TIMM10B TIMP2 TIPARP TJP1 TK1
TK2 TLE1 TLE4 TLK1 TLL1 TM4SF1 TM7SF3 TM9SF3 TMBIM1 TMC7 TMED10 TMED2 TMED8 TMED9 TMEM100 TMEM109 TMEM123 TMEM127 TMEM135 TMEM138 TMEM154 TMEM161B TMEM170A TMEM178B TMEM18
TMEM183A TMEM184A TMEM184B TMEM229B TMEM245 TMEM248 TMEM250 TMEM254 TMEM255A TMEM256-PLSCR3 TMEM258 TMEM259 TMEM268 TMEM33 TMEM35B TMEM39B TMEM43 TMEM70 TMEM87A TMEM87B TMEM9 TMPPE TMTC3 TNFAIP1 TNFAIP3
TNFRSF10B TNFRSF21 TNFSF9 TNIK TNIP2 TNKS TNPO1 TNRC6B TNS1 TNS3 TOB2 TOLLIP TOMM20 TOMM6 TOR1A TOR1B TP53 TP53I11 TPCN1 TPD52 TPD52L2 TPI1 TPM3 TPP1 TPPP3
TPRG1L TRABD2B TRAC TRAF3 TRAF4 TRAF7 TRAK1 TRAM1 TRAM2 TRANK1 TRAPPC1 TRAPPC2B TREX2 TRIAP1 TRIM11 TRIM35 TRIM71 TRIP10 TRIP11 TRMT112 TRMU TRNP1 TRPC4AP TSC1 TSC22D1
TSC22D3 TSEN15 TSKU TSLIG3A TSPAN1 TSPAN17 TSPAN3 TSPAN5 TSPAN7 TSPAN9 TSPYL2 TSR1 TSR2 TTBK2 TTC23 TTC38 TTC39C TTL TTLL12 TTLL5 TTPAL TTYH2 TTYH3 TUBA1A TUBA1B
TUBA1C TUBA4A TUBB4B TUFT1 TULP4 TVP23B TWF1 TWSG1 TXN2 TXNDC5 TXNIP TYRO3 U2SURP UAP1L1 UBA6 UBAC1 UBALD2 UBAP1 UBE2A UBE2B UBE2C UBE2D2 UBE2D3 UBE2H UBE2I
UBE2J1 UBE2J2 UBE2K UBE2Q1 UBE2R2 UBE2V1 UBE2W UBE3B UBE3C UBE4A UBE4B UBFD1 UBL3 UBL4A UBN1 UBN2 UBR3 UBR4 UBR5 UBTD2 UBXN7 UGGT1 UHMK1 ULK1 UNC119B
UNC45A UNG UPF1 UPF2 UQCC1 UQCR11 UQCRC2 URGCP UROS USF2 USF3 USP10 USP11 USP14 USP15 USP19 USP22 USP25 USP28 USP3 USP31 USP36 USP42 USP47 USP6NL
UTP14C UTP25 UTRN UXS1 VAMP1 VAMP4 VAMP8 VANGL1 VAPB VAT1 VCAN VCF1 VCL VCP VCPIP1 VDAC1 VDAC2 VEGFA VEZT VGLL4 VIRMA VMA12 VMA21 VOPP1 VPS26C
VPS33B VPS36 VPS37B VPS45 VPS4A VPS50 VPS51 VTA1 VTI1A VTI1B WAPL WASF2 WASHC4 WASL WBP1 WBP11 WBP1L WBP2 WDCP WDR26 WDR33 WDR35 WDR36 WDR37 WDR47
WDR5 WDR6 WDR75 WDR82 WDR83OS WDTC1 WEE1 WIPI2 WNK1 WNK2 WNK3 WNT3A WNT5B WNT7B WSB1 WWC2 WWP1 WWTR1 XIRP2 XKR8 XPC XPNPEP3 XPO1 XPO4 XPO5
XPO6 XPO7 XPOT XPR1 XRCC5 XYLB YAF2 YAP1 YIF1B YIPF4 YIPF5 YIPF6 YKT6 YOD1 YRDC YTHDC1 YTHDF1 YWHAB YWHAH YWHAQ YWHAZ ZBED6 ZBTB10 ZBTB16 ZBTB20
ZBTB3 ZBTB33 ZBTB34 ZBTB38 ZBTB39 ZBTB40 ZBTB42 ZBTB43 ZBTB44 ZBTB46 ZBTB5 ZC3H11A ZC3H12C ZC3H6 ZC3H7B ZCCHC14 ZCCHC17 ZCCHC2 ZCCHC24 ZCCHC3 ZDHHC16 ZDHHC22 ZDHHC23 ZDHHC8 ZDHHC9
ZER1 ZFAND3 ZFHX3 ZFHX4 ZFP28 ZFP91 ZFPM2 ZFYVE26 ZHX1 ZIC5 ZKSCAN1 ZKSCAN8 ZMAT2 ZMAT3 ZMIZ1 ZMIZ2 ZMYM2 ZMYM4 ZMYND8 ZNF134 ZNF14 ZNF142 ZNF148 ZNF200 ZNF217
ZNF25 ZNF264 ZNF267 ZNF322 ZNF326 ZNF346 ZNF362 ZNF382 ZNF445 ZNF469 ZNF500 ZNF501 ZNF506 ZNF512B ZNF516 ZNF526 ZNF532 ZNF543 ZNF585B ZNF592 ZNF609 ZNF618 ZNF622 ZNF623 ZNF627
ZNF687 ZNF689 ZNF697 ZNF701 ZNF704 ZNF707 ZNF711 ZNF740 ZNF747 ZNF791 ZNF827 ZNF85 ZNF91 ZNFX1 ZNRF1 ZNRF2 ZNRF3 ZRANB1 ZRANB2 ZSCAN22 ZSWIM1 ZSWIM3 ZYX

microRNA: hsa-miR-107
